abnormal lymphocyte count
Homo sapiens, Harmonizome dataset HPO Gene-Disease Associations

Link: http://compbio.charite.de/hpoweb/showterm?id=HP:0040088
Set type: phenotype
Association: gene-phenotype associations by mapping disease genes to disease phenotypes
Measurement: association by data aggregation

Genes (23):
- ACP5 (acid phosphatase 5, tartrate resistant)
- ADA (adenosine deaminase)
- ATM (ATM serine/threonine kinase)
- CASP10 (caspase 10)
- CD247 (CD247 molecule)
- CD8A (CD8 subunit alpha)
- DCLRE1C (DNA cross-link repair 1C)
- DNMT3B (DNA methyltransferase 3 beta)
- EPG5 (ectopic P-granules 5 autophagy tethering factor)
- FAS (Fas cell surface death receptor)
- FASLG (Fas ligand)
- GFI1 (growth factor independent 1 transcriptional repressor)
- ICOS (inducible T cell costimulator)
- IGHM (immunoglobulin heavy constant mu)
- IL2RA (interleukin 2 receptor subunit alpha)
- IL2RG (interleukin 2 receptor subunit gamma)
- IL7R (interleukin 7 receptor)
- MAGT1 (magnesium transporter 1)
- NBN (nibrin)
- PTPRC (protein tyrosine phosphatase receptor type C)
- RAG1 (recombination activating 1)
- RAG2 (recombination activating 2)
- WIPF1 (WAS/WASL interacting protein family member 1)
